Organism: Homo sapiens
Source: DisGeNET, curated associations
Class: Finding

Associated genes (4):
- L1CAM (L1 cell adhesion molecule): score 0.40; CTD; 1 papers
- SOD1 (superoxide dismutase 1): score 0.30; CTD; 1 papers
- MSL3 (MSL complex subunit 3): score 0.30; CTD; 1 papers
- TTC19 (tetratricopeptide repeat domain 19): score 0.30; CTD; 1 papers

Disease: Gait, Shuffling
UMLS: C0231688
